# 1-alkyl-2-acetylglycerophosphocholine esterase complex

Organism: Xenopus tropicalis
Source: Gene Ontology annotations
Aspect: cellular component
Evidence codes: IBA biological aspect of ancestor; ISS sequence or structural similarity

An enzyme complex composed of two catalytic alpha subunits, which form a catalytic dimer, and a non-catalytic, regulatory beta subunit; the catalytic dimer may be an alpha1/alpha1 or alpha2/alpha2 homodimer, or an alpha1/alpha2 heterodimer. Modulates the action of platelet-activating factor (PAF).

Genes annotated directly (2):
- pafah1b1 (platelet activating factor acetylhydrolase 1b regulatory subunit 1): part of, ISS
- pafah1b2 (platelet activating factor acetylhydrolase 1b catalytic subunit 2): part of, IBA

Identifier: GO:0008247
Synonyms: 2-acetyl-1-alkylglycerophosphocholine esterase complex; platelet-activating factor acetylhydrolase complex
Parent terms: is a catalytic complex
